Abnormal circulating interleukin concentration
Homo sapiens, Human Phenotype Ontology gene annotations

The concentration of an interleukin (a class of cytokines) is outside the limits of normal.

Identifier: HP:0011117
Synonyms: Abnormal serum IL level; Abnormal serum interleukin level; Abnormality of IL secretion; Abnormality of interleukin secretion
Parent terms: is a Abnormal circulating cytokine concentration
Child terms with annotated genes: Increased circulating interleukin 8 concentration (3); Abnormal circulating interleukin 10 concentration (7); Abnormal circulating interleukin 21 concentration (1); Abnormal circulating interleukin 22 concentration (1); Abnormal circulating interleukin 23 concentration (1); Abnormal circulating interleukin 27 concentration (1); Abnormal circulating interleukin 17A concentration (1); Increased circulating interleukin 18 concentration (5); Increased circulating interleukin 1beta concentration (3); Abnormal circulating interleukin 6 concentration (20)

Genes with this phenotype in their diseases (18):
- ABCB11 (ATP binding cassette subfamily B member 11): Intrahepatic cholestasis of pregnancy (ORPHA:69665, occasional)
- ABCB4 (ATP binding cassette subfamily B member 4): Intrahepatic cholestasis of pregnancy (ORPHA:69665, occasional)
- ANKRD55 (ankyrin repeat domain 55): Oligoarticular juvenile idiopathic arthritis (ORPHA:85410, frequent)
- ATP8B1 (ATPase phospholipid transporting 8B1): Intrahepatic cholestasis of pregnancy (ORPHA:69665, occasional)
- CASP10 (caspase 10): Autoimmune lymphoproliferative syndrome (ORPHA:3261, frequent)
- CD247 (CD247 molecule): Oligoarticular juvenile idiopathic arthritis (ORPHA:85410, frequent)
- FAS (Fas cell surface death receptor): Autoimmune lymphoproliferative syndrome (ORPHA:3261, frequent)
- FASLG (Fas ligand): Autoimmune lymphoproliferative syndrome (ORPHA:3261, frequent)
- IL12RB1 (interleukin 12 receptor subunit beta 1): Mendelian susceptibility to mycobacterial diseases due to complete IL12RB1 deficiency (ORPHA:319552, very frequent)
- IL2RA (interleukin 2 receptor subunit alpha): Oligoarticular juvenile idiopathic arthritis (ORPHA:85410, frequent)
- IL2RB (interleukin 2 receptor subunit beta): Oligoarticular juvenile idiopathic arthritis (ORPHA:85410, frequent)
- MEFV (MEFV innate immunity regulator, pyrin): Sweet syndrome (ORPHA:3243, very frequent)
- NR1H4 (nuclear receptor subfamily 1 group H member 4): Intrahepatic cholestasis of pregnancy (ORPHA:69665, occasional)
- PTPN2 (protein tyrosine phosphatase non-receptor type 2): Oligoarticular juvenile idiopathic arthritis (ORPHA:85410, frequent)
- PTPN22 (protein tyrosine phosphatase non-receptor type 22): Oligoarticular juvenile idiopathic arthritis (ORPHA:85410, frequent)
- PTPN6 (protein tyrosine phosphatase non-receptor type 6): Sweet syndrome (ORPHA:3243, very frequent)
- SP110 (SP110 nuclear body protein): Hepatic veno-occlusive disease-immunodeficiency syndrome (ORPHA:79124, very frequent)
- STAT4 (signal transducer and activator of transcription 4): Oligoarticular juvenile idiopathic arthritis (ORPHA:85410, frequent)

Further genes annotated to more specific terms (21):
IL6R PRF1 ELF4 UNC13D SASH3 HMOX1 LYN STX11 OTULIN PLCG1 CARD10 HLA-B PSMB8 FADD POLA1 P4HA2 HLA-DRB1 CBLB RC3H1 PSMB9 STXBP2
